# LINC01277

Organism: Homo sapiens
Source: Enrichr library lncHUB lncRNA Co-Expression
Set type: genes whose expression correlates most with the named gene across public RNA-seq samples
Resource: https://amp.pharm.mssm.edu/lnchub/

Genes (100):
A1BG, A1CF, ABCC6, ACAA1, ACBD4, ACKR4, ACMSD, ACSM2B, ACSM5, ADH1A, ADH6, AGXT, AIG1, ALB, AMBP, ANGPTL3, APOH, ASGR1, ASGR2, ASPDH, ATP23, ATXN7L3B, BHMT2, BORCS7, C8B,
CA5A, CDNF, CFHR1, CFHR2, CPB2, CYP4A11, CYP4A22, DAO, DDO, DLEC1, DPYS, ECHDC2, ECI2, F10, F11, F12, F13B, F2, FMO4, FTCD, GAMT, GLTPD2, GPR33, HAAO, HAGH,
HAO1, HMGCL, HPN, IDNK, IL27, ITIH1, ITIH4, KCNB2, KHK, KLKB1, KNG1, LPA, MASP2, MAT1A, MFAP4, MLXIPL, MST1, MTARC2, MTHFS, NADK2, OXER1, PAH, PECR, PIPOX, PLG,
PLGLB1, PLIN5, PROC, PRODH2, PROZ, RBP4, RGN, RIDA, SARDH, SAT2, SERPINA10, SERPINF2, SGCG, SLC22A25, SLC25A42, SLC27A5, SLC38A4, SMLR1, SPATA31A1, ST20-MTHFS, TEX56P, THPO, UPB1, VEGFD, VGLL2
